GO term: regulation of bone remodeling
Species: Homo sapiens
Database: Gene Ontology annotations
Description: Any process that modulates the frequency, rate or extent of bone remodeling, the processes of bone formation and resorption that combine to maintain skeletal integrity.
Identifier: GO:0046850
Synonyms: regulation of bone remodelling
Parent terms: is a regulation of tissue remodeling
Regulates: regulates bone remodeling
Child terms with annotated genes: regulation of bone resorption (39); negative regulation of bone remodeling (17)
Aspect: biological process
Evidence codes: IBA biological aspect of ancestor; IDA direct assay; IEA electronic annotation; ISS sequence or structural similarity; NAS non-traceable author statement

Genes annotated directly (6):
- DLK1 (delta like non-canonical Notch ligand 1): involved in, IDA (regulates bone remodeling) PMID:21308776
- LEP (leptin): involved in, NAS PMID:28270795; ISS; IEA
- LEPR (leptin receptor): involved in, NAS PMID:28270795; ISS; IEA
- MDK (midkine): involved in, ISS; IEA
- SUCO (SUN domain containing ossification factor): involved in, ISS; IBA; IEA
- SYT7 (synaptotagmin 7): involved in, ISS

Complexes and other annotated entities (1):
- Obesity factor-receptor complex: involved in, NAS PMID:28270795

Further genes annotated to more specific terms (40):
ADAM8 ARAP1 BGLAP CALCA CARTPT CD38 CSF1R CSK DCSTAMP DEF8 DUSP18 GPR137 GPR137B GREM1 IL6 INPP5D ITGB1 ITGB3 KISS1 KISS1R MC4R NF1 P2RX7 PDK4 PLEKHM1
PRKCA RUFY4 S1PR1 SFRP1 SIGLEC15 SLC4A2 SPP1 SRC SYK TMEM119 TMEM64 TNFAIP3 TNFRSF11A TNFSF11 UBASH3B
